Organism: Mus musculus
Source: Rat Genome Database disease ontology annotations
Evidence codes: IAGP association of genotype and phenotype; ISO sequence orthology

Genes annotated directly (3):
- Mest (mesoderm specific transcript): IAGP from MouseDO
- Tafazzin (tafazzin, phospholipid-lysophospholipid transacylase): IAGP from MouseDO; ISO from OMIM; ISO from ClinVar PMID:11238270; 1 more
- Fkbp1a (FK506 binding protein 1a): IAGP from MouseDO

Disease: Barth syndrome
A 3-methylglutaconic aciduria that is characterized by dilated cardiomyopathy with endocardial fibroelastosis, a predominantly proximal skeletal myopathy, growth retardation, neutropenia, and organic aciduria, particularly excess of 3-methylglutaconic acid and that has material basis in mutation in the tafazzin gene on chromosome Xq28.
Identifier: DOID:0050476
Synonyms: 3 methylglutaconicaciduria type 2; 3-methylglutaconic aciduria type 2; 3-Methylglutaconicaciduria Type II; 3-methylglutaconic aciduria type II; BTHS; cardioskeletal myopathy-neutropenia syndrome
Parent terms: is a 3-methylglutaconic aciduria; is a X-linked recessive disease; is a congenital heart disease; is a syndrome; is a lipid metabolism disorder; is a Multiple Abnormalities
